# LOPERAMIDE

Organism: Homo sapiens
Source: Probes & Drugs

Targets (73):
- ABCB1 (ATP binding cassette subfamily B member 1): cellular pActivity 5.6
- ABCB11 (ATP binding cassette subfamily B member 11): biochemical pActivity 4.17
- ADGRF1 (adhesion G protein-coupled receptor F1): cellular pActivity 5.69
- ADORA3 (adenosine A3 receptor): biochemical pActivity 4.53
- ADRA1A (adrenoceptor alpha 1A): biochemical pActivity 5.4; cellular pActivity 4.85
- ADRA1B (adrenoceptor alpha 1B): biochemical pActivity 5.43
- ADRA2A (adrenoceptor alpha 2A): biochemical pActivity 4.68; cellular pActivity 6.3
- ADRB2 (adrenoceptor beta 2): cellular pActivity 5.68
- ALOX12 (arachidonate 12-lipoxygenase, 12S type): biochemical pActivity 4.4
- ALOX15 (arachidonate 15-lipoxygenase): biochemical pActivity 4.8
- BLM (BLM RecQ like helicase): biochemical pActivity 8.89
- C3AR1 (complement C3a receptor 1): cellular pActivity 5.93
- C5AR1 (complement C5a receptor 1): cellular pActivity 6.18
- C5AR2 (complement C5a receptor 2): cellular pActivity 5.9
- CACNA1C (calcium voltage-gated channel subunit alpha1 C): biochemical pActivity 6.8
- CALM: biochemical pActivity 5.19
- CALM1 (calmodulin 1): inhibitor
- CALM2 (calmodulin 2): inhibitor
- CALM3 (calmodulin 3): inhibitor
- CES2 (carboxylesterase 2): biochemical pActivity 5.36
- CHRM1 (cholinergic receptor muscarinic 1): biochemical pActivity 4.75; cellular pActivity 4.65
- CHRM2 (cholinergic receptor muscarinic 2): biochemical pActivity 4.72
- CYP1A2 (cytochrome P450 family 1 subfamily A member 2): biochemical pActivity 4.4
- CYP2D6 (cytochrome P450 family 2 subfamily D member 6 (gene/pseudogene)): biochemical pActivity 5.0; cellular pActivity 5.7
- CYP3A4 (cytochrome P450 family 3 subfamily A member 4): biochemical pActivity 5.3
- DRD1 (dopamine receptor D1): biochemical pActivity 4.64
- DRD2 (dopamine receptor D2): biochemical pActivity 5.24
- DRD3 (dopamine receptor D3): biochemical pActivity 5.51; cellular pActivity 6.1
- DRD4 (dopamine receptor D4): biochemical pActivity 5.78
- FFAR4 (free fatty acid receptor 4): cellular pActivity 6.03
- FPR1 (formyl peptide receptor 1): cellular pActivity 6.07
- FPR2 (formyl peptide receptor 2): cellular pActivity 5.94
- FTL (ferritin light chain): biochemical pActivity 4.7
- GLP1R (glucagon like peptide 1 receptor): cellular pActivity 5.95
- GMNN (geminin DNA replication inhibitor): biochemical pActivity 4.5
- GPR119 (G protein-coupled receptor 119): cellular pActivity 6.23
- GPR183 (G protein-coupled receptor 183): cellular pActivity 5.77
- GPR35 (G protein-coupled receptor 35): cellular pActivity 6.35
- HRH2 (histamine receptor H2): cellular pActivity 5.52
- HTR1A (5-hydroxytryptamine receptor 1A): biochemical pActivity 5.07
- HTR1D (5-hydroxytryptamine receptor 1D): biochemical pActivity 5.58
- HTR2B (5-hydroxytryptamine receptor 2B): biochemical pActivity 6.44; cellular pActivity 5.48
- HTT (huntingtin): biochemical pActivity 4.4
- KCNH2 (potassium voltage-gated channel subfamily H member 2): blocker; biochemical pActivity 6.16; cellular pActivity 7.48
- KMT2A (lysine methyltransferase 2A): biochemical pActivity 4.85
- LMNA (lamin A/C): biochemical pActivity 4.95
- MEN1 (menin 1): biochemical pActivity 4.85
- MTOR (mechanistic target of rapamycin kinase): cellular pActivity 4.8
- NFO: biochemical pActivity 5.15
- NPSR1 (neuropeptide S receptor 1): biochemical pActivity 5.0
- OPRD1 (opioid receptor delta 1): agonist; biochemical pActivity 6.74; cellular pActivity 6.5
- OPRK1 (opioid receptor kappa 1): agonist; biochemical pActivity 6.98; cellular pActivity 5.7
- OPRM1 (opioid receptor mu 1): agonist; biochemical pActivity 9.28; cellular pActivity 9.04; drug target
- PMP22 (peripheral myelin protein 22): biochemical pActivity 4.47
- POMC (proopiomelanocortin): modulator
- REP: biochemical pActivity 5.23
- RORC (RAR related orphan receptor C): biochemical pActivity 5.03
- SCN1A (sodium voltage-gated channel alpha subunit 1): biochemical pActivity 6.57
- SCN2A (sodium voltage-gated channel alpha subunit 2): biochemical pActivity 6.57
- SCN3A (sodium voltage-gated channel alpha subunit 3): biochemical pActivity 6.57
- SCN5A (sodium voltage-gated channel alpha subunit 5): cellular pActivity 6.62
- SIGMAR1 (sigma receptor chaperone 1): biochemical pActivity 6.77; cellular pActivity 6.39
- SLC22A1 (solute carrier family 22 member 1): cellular pActivity 4.62
- SLC6A2 (solute carrier family 6 member 2): biochemical pActivity 4.71
- SLC6A3 (solute carrier family 6 member 3): biochemical pActivity 5.28
- SLC6A4 (solute carrier family 6 member 4): biochemical pActivity 5.8; cellular pActivity 5.8
- SSTR5 (somatostatin receptor 5): cellular pActivity 4.48
- TBXA2R (thromboxane A2 receptor): cellular pActivity 4.54
- TEK (TEK receptor tyrosine kinase): biochemical pActivity 5.23
- THPO (thrombopoietin): biochemical pActivity 4.9
- TMEM97 (transmembrane protein 97): biochemical pActivity 7.44
- TP53 (tumor protein p53): biochemical pActivity 4.6
- TSHR (thyroid stimulating hormone receptor): biochemical pActivity 5.9
